Organism: Homo sapiens
Source: Rat Genome Database Pathway Ontology annotations
Evidence codes: EXP inferred from experiment; IEA electronic annotation

Genes annotated directly (2):
- CYP4F8 (cytochrome P450 family 4 subfamily F member 8): EXP from SMPDB
- PRXL2B (peroxiredoxin like 2B): EXP from SMPDB

Genes annotated directly: EXP from SMPDB; IEA from KEGG (27):
AKR1C3, ALOX12, ALOX12B, ALOX15, ALOX15B, ALOX5, CBR1, CYP2B6, CYP2C8, CYP2E1, CYP2J2, CYP2U1, CYP4A11, CYP4F2, CYP4F3, EPHX2, GGT1, GPX1, LTA4H, LTC4S, PLA2G4B, PTGDS, PTGES, PTGIS, PTGS1,
PTGS2, TBXAS1

Genes annotated directly: IEA from KEGG (32):
CBR3, CYP2C18, CYP2C19, CYP2C9, CYP4A22, CYP4F11, GGT5, GGT6, GGT7, GPX2, GPX3, GPX5, GPX6, GPX7, HPGDS, JMJD7-PLA2G4B, PLA2G10, PLA2G12A, PLA2G12B, PLA2G1B, PLA2G2A, PLA2G2C, PLA2G2D, PLA2G2E, PLA2G2F,
PLA2G3, PLA2G4A, PLA2G4E, PLA2G5, PLA2G6, PLB1, PTGES2

Further genes annotated to more specific terms (8):
- AKR1A1 (aldo-keto reductase family 1 member A1)
- AKR1B1 (aldo-keto reductase family 1 member B)
- ALOX5AP (arachidonate 5-lipoxygenase activating protein)
- ANXA1 (annexin A1)
- CYP4F12 (cytochrome P450 family 4 subfamily F member 12)
- MKNK1 (MAPK interacting serine/threonine kinase 1)
- PTGES3 (prostaglandin E synthase 3)
- VIM (vimentin)

Pathway: arachidonic acid metabolic pathway
Those metabolic reactions involved in the synthesis, utilization and/or conversion of arachidonic acid - a polyunsaturated, omega-6 fatty acid. It is a precursor in the production of eicosanoids and can also be converted to other metabolites, collectively known as the arachidonic acid cascade.
Identifier: PW:0000460
Parent terms: is a fatty acid metabolic pathway
Child terms with annotated genes: cyclooxygenase mediated pathway of arachidonic acid metabolism (16); lipoxygenase mediated pathway of arachidonic acid metabolism (8); cytochrome P450 monooxygenase mediated pathway of arachidonic acid metabolism (3)
